Organism: Homo sapiens
Source: Enrichr library Rare Diseases AutoRIF ARCHS4 Predictions
Set type: genes associated with a disease
Resource: https://amp.pharm.mssm.edu/geneshot/

Genes (200):
MPRIP, KIAA0513, MEGF8, PPFIA3, FBXL16, HUWE1, MTCL2, ADCY1, NRGN, APLP1, CPLX1, PPFIA4, MAP1A, PLEKHB1, DYNLL2, AP2B1, PAFAH1B1, SLC1A2, GABBR1, APP, SYNGAP1, CA11, DNAJB2, SORT1, NPTXR,
PRKAR1B, LGI3, PPP1R9B, MAPK8IP1, SYNGR1, KIF3C, ADGRB2, CADM4, PNMA8B, STXBP1, NYAP1, RAB3A, MAPRE3, SNPH, ATP9A, AGAP2, SYP, SLC6A17, ARHGEF11, DOCK3, STX1B, TUBB4A, SLC25A23, SNAP25, TAOK2,
ASPNAT, DNM1, UNC13A, FBXL19, GRIN1, OLFM1, ZC3H7B, SEPTIN5, ABR, VSNL1, PKD1, PPP3R1, GABRD, MAPK8IP2, KCNJ4, RAB6B, ACAP3, BSN, MAPK8IP3, LYNX1, THRA, MAP4, PCDHGC5, ATP2B2, SNAP91,
EPB41L1, PRRC2A, KIF5A, PLEKHM2, CADM3, CAMTA2, ADGRL1, RALGDS, GDI1, CPLX2, CLSTN3, ATXN7L3, SLC22A17, AGAP1, KCNJ9, TEF, HNRNPUL2, GNAO1, NCDN, CASKIN1, FAM131B, SNCB, HTT, KIF1B, GNB1,
FAM168B, SBF1, SYN2, DCTN1, TNPO2, ARHGAP21, ATP2A2, GPRC5B, AK5, KLC2, CEND1, NGEF, TMEM151B, AGAP3, KCNJ10, SLC12A5, PIP5K1C, NAPB, GAS7, KCNC3, WNK1, YWHAH, YWHAG, CNTNAP1, FAM163B,
KIF1A, PPP2R2C, SIRPA, BRSK1, PRRC2B, SPTBN2, DLG4, DNAJC6, DNAJC5, LMTK3, MINK1, KCTD2, NRXN2, CLIP2, CDC42BPB, MTURN, PHYHIP, HECTD4, CAMK2A, TOM1L2, DYNC1H1, MAP3K10, MTSS2, PI4KA, MADD,
JPH3, PACSIN1, DLGAP1, CIC, CHN1, KCNQ2, NCS1, ATP1A3, FBXO41, SCAMP5, PAQR6, SREBF2, NACC2, CAMKK2, RPH3A, KCNC1, FAM168A, ARF3, KCNH3, SPTBN4, TPPP, GIT1, RIMS3, SLC8A2, HPCAL4,
SPTAN1, IDS, TMOD2, ARHGEF25, ADAM11, DIRAS1, NDRG4, HCN2, FAIM2, GTF2IP4, ATN1, ABCA2, SYN1, SRRM2, SLC17A7, KCNA2, PDZD4, NLGN2, CLIP3, RP5-1187M17.10, NDRG2, CALM3, ARHGAP35, ADD1, B3GAT1

Set: Fragile X syndrome
